RNA polymerase II complex binding
Rattus norvegicus, Gene Ontology annotations

Binding to an RNA polymerase II core enzyme, a multisubunit eukaryotic nuclear RNA polymerase typically composed of twelve subunits.

Identifier: GO:0000993
Synonyms: RNA polymerase II core binding; RNAP II core binding
Parent terms: is a RNA polymerase core enzyme binding
Child terms with annotated genes: RNA polymerase II general transcription initiation factor binding (26); RNA polymerase II C-terminal domain binding (11)
Aspect: molecular function
Evidence codes: IBA biological aspect of ancestor; IEA electronic annotation; ISO sequence orthology; ISS sequence or structural similarity

Genes annotated directly (11):
- Pcf11 (PCF11 cleavage and polyadenylation factor subunit): enables, IEA; IBA; ISO
- Gtf2b (general transcription factor IIB): enables, ISS; IEA; ISO
- Esrrb (estrogen-related receptor beta): enables, ISS; ISO
- Recql5 (RecQ like helicase 5): enables, ISS; ISO
- Ncoa3 (nuclear receptor coactivator 3): enables, ISS; ISO
- Uvssa (UV-stimulated scaffold protein A): enables, ISS; IBA; ISO
- Paf1 (PAF1 component of Paf1/RNA polymerase II complex): enables, ISS; IBA; IEA; ISO
- Cdc73 (cell division cycle 73): enables, ISS; IBA; ISO
- Elp2 (elongator acetyltransferase complex subunit 2): contributes to, IEA; ISO
- Elof1 (elongation factor 1): enables, IBA; IEA; ISO
- Smyd2 (SET and MYND domain containing 2): enables, ISS; IEA; ISO

Genes annotated directly: enables, IEA; ISO (6):
- Ago1 (argonaute RISC component 1)
- Ccar2 (cell cycle and apoptosis regulator 2)
- Dhx9 (DExH-box helicase 9)
- Gpn1 (GPN-loop GTPase 1)
- Rprd1b (regulation of nuclear pre-mRNA domain containing 1B)
- Wdr43 (WD repeat domain 43)

Genes annotated directly: enables, ISO (33):
- Wac (WW domain containing adaptor with coiled-coil)
- LOC134483148 (DNA-directed RNA polymerase II subunit GRINL1A-like)
- Ago2 (argonaute RISC catalytic component 2)
- LOC134483124 (DNA-directed RNA polymerase II subunit GRINL1A-like)
- LOC134483490 (DNA-directed RNA polymerase II subunit GRINL1A-like)
- Ercc5 (ERCC excision repair 5, endonuclease)
- LOC134483217 (DNA-directed RNA polymerase II subunit GRINL1A-like)
- LOC134483489 (DNA-directed RNA polymerase II subunit GRINL1A-like)
- LOC134483481 (DNA-directed RNA polymerase II subunit GRINL1A-like)
- Uri1 (URI1, prefoldin-like chaperone)
- LOC134483586 (DNA-directed RNA polymerase II subunit GRINL1A-like)
- Hnrnpu (heterogeneous nuclear ribonucleoprotein U)
- LOC134483182 (DNA-directed RNA polymerase II subunit GRINL1A-like)
- LOC134483230 (DNA-directed RNA polymerase II subunit GRINL1A-like)
- LOC134483257 (DNA-directed RNA polymerase II subunit GRINL1A-like)
- Zfp326 (zinc finger protein 326)
- LOC134483184 (DNA-directed RNA polymerase II subunit GRINL1A-like)
- Rtraf (RNA transcription, translation and transport factor)
- Smyd3 (SET and MYND domain containing 3)
- LOC134483117 (DNA-directed RNA polymerase II subunit GRINL1A-like)
- LOC134483254 (DNA-directed RNA polymerase II subunit GRINL1A-like)
- LOC134483161 (DNA-directed RNA polymerase II subunit GRINL1A-like)
- Polr2m (RNA polymerase II subunit M)
- Whr1 (winged helix repair factor 1)
- LOC134483171 (DNA-directed RNA polymerase II subunit GRINL1A-like)
- LOC134483256 (DNA-directed RNA polymerase II subunit GRINL1A-like)
- LOC134483601 (DNA-directed RNA polymerase II subunit GRINL1A-like)
- LOC134483598 (DNA-directed RNA polymerase II subunit GRINL1A-like)
- LOC134483147 (DNA-directed RNA polymerase II subunit GRINL1A-like)
- LOC134483149 (DNA-directed RNA polymerase II subunit GRINL1A-like)
- LOC134483577 (DNA-directed RNA polymerase II subunit GRINL1A-like)
- LOC134483125 (DNA-directed RNA polymerase II subunit GRINL1A-like)
- LOC134483213 (DNA-directed RNA polymerase II subunit GRINL1A-like)

Genes annotated directly: enables, IBA (5):
- Ctr9 (CTR9 component of Paf1/RNA polymerase II complex)
- Supt4h1 (SPT4 homolog, DSIF elongation factor subunit)
- ENSRNOG00000068353
- Scaf8 (SR-related CTD-associated factor 8)
- Rprd1a (regulation of nuclear pre-mRNA domain containing 1A)

Further genes annotated to more specific terms (32):
- Tbp (TATA box binding protein)
- Ahr (aryl hydrocarbon receptor)
- Tcf4 (transcription factor 4)
- Rtf1 (Rtf1, Paf1/RNA polymerase II complex component, homolog (S. cerevisiae))
- Pcif1 (phosphorylated CTD interacting factor 1)
- Gtf2a1 (general transcription factor 2A subunit 1)
- Fbl (fibrillarin rRNA 2'-O-methyltransferase)
- Nolc1 (nucleolar and coiled-body phosphoprotein 1)
- Drap1 (Dr1 associated protein 1)
- Taf1 (TATA-box binding protein associated factor 1)
- Gtf2a2 (general transcription factor 2A subunit 2)
- Scaf1 (SR-related CTD-associated factor 1)
- Taf7 (TATA-box binding protein associated factor 7)
- Ruvbl1 (RuvB-like AAA ATPase 1)
- Ercc4 (ERCC excision repair 4, endonuclease catalytic subunit)
- Znhit6 (zinc finger, HIT-type containing 6)
- Foxf2 (forkhead box F2)
- Edf1 (endothelial differentiation-related factor 1)
- Scaf4 (SR-related CTD-associated factor 4)
- Nop58 (NOP58 ribonucleoprotein)
- Ar (androgen receptor)
- Esr1 (estrogen receptor 1)
- Ruvbl2 (RuvB-like AAA ATPase 2)
- Tp53 (tumor protein p53)
- Crebbp (CREB binding lysine acetyltransferase)
- Gtf2f1 (general transcription factor IIF subunit 1)
- Ercc1 (ERCC excision repair 1, endonuclease non-catalytic subunit)
- Rprd2 (regulation of nuclear pre-mRNA domain containing 2)
- Brd4 (bromodomain containing 4)
- Gtf2e2 (general transcription factor IIE subunit 2)
- Ctdp1 (CTD phosphatase subunit 1)
- Leo1 (LEO1 component of Paf1/RNA polymerase II complex)
